LINC01254
Homo sapiens, Enrichr library lncHUB lncRNA Co-Expression

Set type: genes whose expression correlates most with the named gene across public RNA-seq samples
Resource: https://amp.pharm.mssm.edu/lnchub/

Genes (100):
- FBXL18 (F-box and leucine rich repeat protein 18)
- PTGFRN (prostaglandin F2 receptor inhibitor)
- KIF18A (kinesin family member 18A)
- TENT4A (terminal nucleotidyltransferase 4A)
- MCM2 (minichromosome maintenance complex component 2)
- MAP4K4 (mitogen-activated protein kinase kinase kinase kinase 4)
- ULBP2 (UL16 binding protein 2)
- DLX3 (distal-less homeobox 3)
- POLQ (DNA polymerase theta)
- KIF2C (kinesin family member 2C)
- ATP1B3 (ATPase Na+/K+ transporting subunit beta 3)
- DLX4 (distal-less homeobox 4)
- CENPI (centromere protein I)
- TICRR (TOPBP1 interacting checkpoint and replication regulator)
- FGF20 (fibroblast growth factor 20)
- SLC1A5 (solute carrier family 1 member 5)
- SLC10A6 (solute carrier family 10 member 6)
- CLSPN (claspin)
- HCFC1 (host cell factor C1)
- TUBA1C (tubulin alpha 1c)
- DSG3 (desmoglein 3)
- IL10 (interleukin 10)
- PAQR6 (progestin and adipoQ receptor family member 6)
- LAD1 (ladinin 1)
- KRT5 (keratin 5)
- KREMEN1 (kringle containing transmembrane protein 1)
- GPR17 (G protein-coupled receptor 17)
- STIL (STIL centriolar assembly protein)
- SOX30 (SRY-box transcription factor 30)
- GJB3 (gap junction protein beta 3)
- FSCN1 (fascin actin-bundling protein 1)
- DSC3 (desmocollin 3)
- SERPINB5 (serpin family B member 5)
- NOTCH1 (notch receptor 1)
- PHLDA1 (pleckstrin homology like domain family A member 1)
- NKD1 (NKD inhibitor of Wnt signaling pathway 1)
- PLRG1 (pleiotropic regulator 1)
- SIRT2 (sirtuin 2)
- TMEM132B (transmembrane protein 132B)
- CENPE (centromere protein E)
- LLGL1 (LLGL scribble cell polarity complex component 1)
- RERE (arginine-glutamic acid dipeptide repeats)
- GJB5 (gap junction protein beta 5)
- RACGAP1 (Rac GTPase activating protein 1)
- PKP1 (plakophilin 1)
- HR (HR lysine demethylase and nuclear receptor corepressor)
- PPP4R1 (protein phosphatase 4 regulatory subunit 1)
- TNS4 (tensin 4)
- DUSP7 (dual specificity phosphatase 7)
- CTLA4 (cytotoxic T-lymphocyte associated protein 4)
- UCK2 (uridine-cytidine kinase 2)
- TRIM29 (tripartite motif containing 29)
- LY6D (lymphocyte antigen 6 family member D)
- PERP (p53 apoptosis effector related to PMP22)
- CDH3 (cadherin 3)
- MARK1 (microtubule affinity regulating kinase 1)
- FBXO45 (F-box protein 45)
- IL20RB (interleukin 20 receptor subunit beta)
- APCDD1 (APC down-regulated 1)
- GPSM2 (G protein signaling modulator 2)
- FANCE (FA complementation group E)
- FAT2 (FAT atypical cadherin 2)
- CAMSAP1 (calmodulin regulated spectrin associated protein 1)
- KIF18B (kinesin family member 18B)
- SACK1B (scaffolding CK1 anchoring protein B)
- KIF11 (kinesin family member 11)
- FOXRED2 (FAD dependent oxidoreductase domain containing 2)
- NUP188 (nucleoporin 188)
- TOPBP1 (DNA topoisomerase II binding protein 1)
- PLA2G2E (phospholipase A2 group IIE)
- CDCA4 (cell division cycle associated 4)
- PACC1 (proton activated chloride channel 1)
- SLC7A1 (solute carrier family 7 member 1)
- SERPINB4 (serpin family B member 4)
- MKRN3 (makorin ring finger protein 3)
- ATP2A2 (ATPase sarcoplasmic/endoplasmic reticulum Ca2+ transporting 2)
- ADGRF4 (adhesion G protein-coupled receptor F4)
- CLCA2 (chloride channel accessory 2)
- CILK1 (ciliogenesis associated kinase 1)
- ARHGEF4 (Rho guanine nucleotide exchange factor 4)
- MICALL1 (MICAL like 1)
- FABP5 (fatty acid binding protein 5)
- PEDS1 (plasmanylethanolamine desaturase 1)
- DDIAS (DNA damage induced apoptosis suppressor)
- SLC2A1 (solute carrier family 2 member 1)
- BICD2 (BICD cargo adaptor 2)
- NECTIN1 (nectin cell adhesion molecule 1)
- HES2 (hes family bHLH transcription factor 2)
- AXIN2 (axin 2)
- KRT14 (keratin 14)
- KIF4A (kinesin family member 4A)
- ANLN (anillin, actin binding protein)
- S1PR5 (sphingosine-1-phosphate receptor 5)
- ZNF488 (zinc finger protein 488)
- CKAP2 (cytoskeleton associated protein 2)
- MKI67 (marker of proliferation Ki-67)
- SFN (stratifin)
- GPR87 (G protein-coupled receptor 87)
- IPPK (inositol-pentakisphosphate 2-kinase)
- ITGA6 (integrin subunit alpha 6)
